GO term: mismatch base pair DNA N-glycosylase activity
Species: Candida dubliniensis CD36
Database: Gene Ontology annotations
Description: Catalysis of the removal of single bases present in mismatches by the cleavage the N-C1' glycosidic bond between the target damaged DNA base and the deoxyribose sugar. The reaction releases a free base and leaves an apurinic/apyrimidinic (AP) site.
Identifier: GO:0000700
Parent terms: is a DNA N-glycosylase activity
Aspect: molecular function
Evidence codes: IEA electronic annotation

Genes annotated directly (1):
- CD36_86500 (uncharacterized protein): enables, IEA
